Organism: Homo sapiens
Source: DGIdb

Targets (5):
- AR (androgen receptor): DTC
- BAZ2B (bromodomain adjacent to zinc finger domain 2B): DTC
- HSP90AA1 (heat shock protein 90 alpha family class A member 1): DTC
- IDH1 (isocitrate dehydrogenase (NADP(+)) 1): DTC
- KDM4E (lysine demethylase 4E): DTC

Compound: CICLOPIROX OLAMINE
